Deltapapillomavirus 4: curated Gene Ontology annotations
Source: UniProt-GOA
Evidence codes: EXP inferred from experiment; IDA direct assay; IPI physical interaction; ISS sequence or structural similarity; TAS traceable author statement

host cell cytoplasm (cellular component, GO:0030430)
- E4 (Protein E4): located in, ISS

host cell endoplasmic reticulum membrane (cellular component, GO:0044167)
- L2 (Minor capsid protein L2): located in, IDA PMID:17475643

host cell late endosome membrane (cellular component, GO:0044185)
- L2: located in, IDA PMID:17475643

host cell nucleus (cellular component, GO:0042025)
- E2 (Regulatory protein E2): colocalizes with, IDA PMID:17189189
- P0DOD6 (Protein E8^E2C): located in, ISS
- E4: located in, ISS
- E1 (Replication protein E1): located in, EXP PMID:8382303

viral capsid (cellular component, GO:0019028)
- L2: located in, IDA PMID:17475643

endocytosis involved in viral entry into host cell (biological process, GO:0075509)
- L2: involved in, TAS PMID:17475643

symbiont-mediated transformation of host cell (biological process, GO:0019087)
- E7 (Protein E7): involved in, IDA PMID:11119620
- E5 (Protein E5): involved in, IDA PMID:11119620

viral DNA genome packaging (biological process, GO:0019073)
- L2: involved in, TAS PMID:17475643

viral DNA genome replication (biological process, GO:0039693)
- E2: involved in, IDA PMID:7592989

3'-5' DNA helicase activity (molecular function, GO:0043138)
- E1: enables, EXP PMID:8380645; enables, EXP PMID:34545080

ATP hydrolysis activity (molecular function, GO:0016887)
- E1: enables, EXP PMID:34545080; enables, EXP PMID:8380645

SNARE binding (molecular function, GO:0000149)
- L2: enables, IPI with UniProtKB:Q8VDS8 PMID:17475643

protein binding (molecular function, GO:0005515)
- E2: enables, IPI with UniProtKB:Q96FC9 PMID:17189189; enables, IPI with UniProtKB:O60885 PMID:17189189; enables, IPI with UniProtKB:Q09472 PMID:12368347
- E6 (Protein E6): enables, IPI with UniProtKB:P49023 PMID:10814581; enables, IPI with UniProtKB:P49023 PMID:23393263; enables, IPI with UniProtKB:Q05086 PMID:7624774
- E7: enables, IPI with UniProtKB:A2AN08 PMID:16081543
- E1: enables, IPI with UniProtKB:P63279 PMID:10871618
- E5: enables, IPI with UniProtKB:P09619 PMID:1334459; enables, IPI with UniProtKB:P27449 PMID:1334459

zinc ion binding (molecular function, GO:0008270)
- E6: enables, IDA PMID:2536841
- E7: enables, IDA PMID:2536841
